Disease: congenital myopathy 10A
Species: Caenorhabditis elegans
Database: Alliance of Genome Resources disease annotations
Description: A congenital myopathy characterized by proximal and generalized muscle weakness, respiratory difficulties, joint contractures, and scoliosis that has material basis in homozygous or compound heterozygous mutation in MEGF10 on chromosome 5q23.2.
Identifier: DOID:0111333
Synonyms: CMYO10A; CMYP10A; congenital myopathy 10A, severe variant; early-onset myopathy-areflexia-respiratory distress-dysphagia syndrome; EMARDD; MEGF10-related myopathy
Parent terms: is a autosomal recessive disease; is a congenital myopathy; is a Deglutition Disorders; is a Respiration Disorders; is a Abnormal Reflexes
Evidence codes: IEA electronic annotation

Associated genes (1):
- ced-1 (Cell death abnormality protein 1): implicated via orthology, IEA based on MEGF10 (Hsa)
